GO term: cellular response to interleukin-1
Species: Homo sapiens
Database: Gene Ontology annotations
Description: Any process that results in a change in state or activity of a cell (in terms of movement, secretion, enzyme production, gene expression, etc.) as a result of an interleukin-1 stimulus.
Identifier: GO:0071347
Synonyms: cellular response to IL-1
Parent terms: is a response to interleukin-1; is a cellular response to cytokine stimulus
Child terms with annotated genes: interleukin-1-mediated signaling pathway (24)
Aspect: biological process
Evidence codes: IDA direct assay; IEA electronic annotation; IEP expression pattern; IMP mutant phenotype; ISS sequence or structural similarity; TAS traceable author statement

Genes annotated directly (38):
- NKX3-1 (NK3 homeobox 1): involved in, IEP PMID:18757402
- TANK (TRAF family member associated NFKB activator): involved in, IMP PMID:25861989
- ZC3H12A (zinc finger CCCH-type containing 12A): involved in, ISS
- PTGIS (prostaglandin I2 synthase): involved in, IEP PMID:8185632
- HIF1A (hypoxia inducible factor 1 subunit alpha): involved in, IDA PMID:12958148
- CCL3 (C-C motif chemokine ligand 3): involved in, IEP (occurs in glomerular mesangial cell) PMID:9407497
- HYAL2 (hyaluronidase 2): involved in, IDA (occurs in bronchial epithelial cell; happens during cellular response to tumor necrosis factor) PMID:18390475
- ACOD1 (aconitate decarboxylase 1): involved in, ISS
- SFRP1 (secreted frizzled related protein 1): involved in, IEP PMID:16149051
- HYAL3 (hyaluronidase 3): involved in, IDA (occurs in bronchial epithelial cell; happens during cellular response to tumor necrosis factor) PMID:18390475
- NLRP7 (NLR family pyrin domain containing 7): involved in, IEP (occurs in peripheral blood mononuclear cell; occurs in monocyte) PMID:15817483
- SIRPA (signal regulatory protein alpha): involved in, ISS (occurs in monocyte)
- CXCL8 (C-X-C motif chemokine ligand 8): involved in, IEP (occurs in glomerular mesangial cell) PMID:9407497
- MAPK11 (mitogen-activated protein kinase 11): involved in, IDA PMID:8663524
- CCL5 (C-C motif chemokine ligand 5): involved in, IEP (occurs in glomerular mesangial cell) PMID:9407497
- UPF1 (UPF1 RNA helicase and ATPase): involved in, TAS PMID:26255671
- USP10 (ubiquitin specific peptidase 10): involved in, IMP PMID:25861989
- GBP2 (guanylate binding protein 2): involved in, IEP PMID:17266443
- ADAMTS7 (ADAM metallopeptidase with thrombospondin type 1 motif 7): involved in, IMP PMID:18485748; IEA
- ADAMTS12 (ADAM metallopeptidase with thrombospondin type 1 motif 12): involved in, IMP PMID:18485748; IEA
- ANKRD1 (ankyrin repeat domain 1): involved in, IDA PMID:7730328
- PYCARD (PYD and CARD domain containing): involved in, IDA PMID:12486103
- SOX9 (SRY-box transcription factor 9): involved in, IEP PMID:20079164
- MYLK3 (myosin light chain kinase 3): involved in, IMP PMID:18390750
- MIR766 (microRNA 766): involved in, IDA PMID:30769772
- HYAL1 (hyaluronidase 1): involved in, IDA (occurs in bronchial epithelial cell; happens during cellular response to tumor necrosis factor) PMID:18390475
- CCL2 (C-C motif chemokine ligand 2): involved in, IEP (occurs in glomerular mesangial cell) PMID:9407497; ISS
- CACTIN (cactin, spliceosome C complex subunit): involved in, IDA PMID:20829348
- GBP3 (guanylate binding protein 3): involved in, IEP PMID:17266443
- GBP1 (guanylate binding protein 1): involved in, IEP PMID:17266443
- HAS2 (hyaluronan synthase 2): involved in, IEP PMID:20522558
- DAB2IP (DAB2 interacting protein): involved in, IDA PMID:19948740; IEA
- MAPK13 (mitogen-activated protein kinase 13): involved in, IDA PMID:9218798
- RBMX (RNA binding motif protein X-linked): involved in, IDA PMID:18445477
- NR1D1 (nuclear receptor subfamily 1 group D member 1): involved in, ISS; IEA
- RELA (RELA proto-oncogene, NF-kB subunit): involved in, IDA PMID:18073330
- RC3H1 (ring finger and CCCH-type domains 1): involved in, ISS
- CD47 (CD47 molecule): involved in, ISS (occurs in brain microvascular endothelial cell)

Genes annotated directly: involved in, IEA (14):
- CFL1 (cofilin 1)
- CAMP (cathelicidin antimicrobial peptide)
- EDN1 (endothelin 1)
- HES1 (hes family bHLH transcription factor 1)
- YY1 (YY1 transcription factor)
- KLF2 (KLF transcription factor 2)
- CEBPB (CCAAT enhancer binding protein beta)
- KMO (kynurenine 3-monooxygenase)
- FGB (fibrinogen beta chain)
- INHBB (inhibin subunit beta B)
- HSPA9 (heat shock protein family A (Hsp70) member 9)
- MMP2 (matrix metallopeptidase 2)
- AKAP12 (A-kinase anchoring protein 12)
- LCN2 (lipocalin 2)

Further genes annotated to more specific terms (23):
IL36R IKBKB IRAK2 RPS6KA4 EGR1 IL1RAP IRAK3 MAPK3 MYD88 MAP3K7 IRAK4 IRAK1 TNIP2 RPS6KA5 NFKBIA PLCB1 IL1R1 IL1B MIR146A ST18 TOLLIP TRAF6 IL1A
